# FENOFIBRIC ACID

Organism: Homo sapiens
Source: Probes & Drugs

Targets (7):
- CLCN1 (chloride voltage-gated channel 1): blocker
- FABP1 (fatty acid binding protein 1): inhibitor; biochemical pActivity 6.56
- FABP2 (fatty acid binding protein 2): biochemical pActivity 6.0
- NR1I2 (nuclear receptor subfamily 1 group I member 2): partial agonist
- PPARA (peroxisome proliferator activated receptor alpha): agonist; biochemical pActivity 4.5; cellular pActivity 4.98; drug target
- PPARG (peroxisome proliferator activated receptor gamma): cellular pActivity 4.0
- SLC22A12 (solute carrier family 22 member 12): biochemical pActivity 4.96
